# autosomal dominant sideroblastic anemia

Organism: Homo sapiens
Source: GenCC gene-disease validity submissions

Genes (1):
- HSPA9 (heat shock protein family A (Hsp70) member 9): moderate (autosomal recessive, Ambry Genetics); limited (autosomal dominant, Ambry Genetics); strong (autosomal dominant, Labcorp Genetics (formerly Invitae)) PMID:21123823 PMID:26491070; strong (autosomal dominant, PanelApp Australia) PMID:26491070 PMID:26598328

Identifier: MONDO:0008422
